# congenital anomalies of kidney and urinary tract syndrome with or without hearing loss, abnormal ears, or developmental delay

Organism: Rattus norvegicus
Source: Alliance of Genome Resources disease annotations
Evidence codes: IEA electronic annotation

A syndrome characterized by variable congenital anomalies of the kidney and urinary tract and variable presentation of ear abnormalities, hearing loss, and global developmental delay that has material basis in heterozygous mutation in the PBX1 gene on chromosome 1q23.3 or deletion of a genomic region that includes the PBX1 gene.

Associated genes (2):
- Pbx1 (PBX homeobox 1): implicated via orthology, IEA based on PBX1 (Hsa), Pbx1 (Mmu)
- Son (SON DNA and RNA binding protein): implicated via orthology, IEA based on SON (Hsa)

Identifier: DOID:0112359
Synonyms: CAKUTHED
Parent terms: is a autosomal dominant disease; is a urinary system disease; is a syndrome; is a Multiple Abnormalities
